Organism: Caenorhabditis elegans
Source: Gene Ontology annotations
Aspect: biological process
Evidence codes: IEA electronic annotation

Genes annotated directly (1):
- F09E5.3 (Putative deoxyribose-phosphate aldolase): involved in, IEA

Further genes annotated to more specific terms (3):
- nth-1 (Endonuclease III homolog)
- sahd-1 (Deoxynucleoside triphosphate triphosphohydrolase sahd-1)
- hap-1 (Inosine triphosphate pyrophosphatase)

GO term: deoxyribose phosphate catabolic process
The chemical reactions and pathways resulting in the breakdown of deoxyribose phosphate, the phosphorylated sugar 2-deoxy-erythro-pentose.
Identifier: GO:0046386
Synonyms: deoxyribose phosphate breakdown; deoxyribose phosphate catabolism; deoxyribose phosphate degradation
Parent terms: is a organophosphate catabolic process; is a carbohydrate derivative catabolic process
Child terms with annotated genes: purine deoxyribonucleotide catabolic process (1); deoxyribonucleoside triphosphate catabolic process (2); pyrimidine deoxyribonucleotide catabolic process (1)
